# FGIN-1-27

Organism: Homo sapiens
Source: Probes & Drugs

Targets (21):
- ALDH1A1 (aldehyde dehydrogenase 1 family member A1): biochemical pActivity 4.45
- AMPC: biochemical pActivity 5.2
- BLM (BLM RecQ like helicase): biochemical pActivity 4.95
- CHRM1 (cholinergic receptor muscarinic 1): biochemical pActivity 7.05
- CYP1A2 (cytochrome P450 family 1 subfamily A member 2): biochemical pActivity 4.8
- CYP2C19 (cytochrome P450 family 2 subfamily C member 19): biochemical pActivity 5.4
- CYP2C9 (cytochrome P450 family 2 subfamily C member 9): biochemical pActivity 5.3
- CYP3A4 (cytochrome P450 family 3 subfamily A member 4): biochemical pActivity 5.6
- HIF1A (hypoxia inducible factor 1 subunit alpha): biochemical pActivity 4.6
- HPGD (15-hydroxyprostaglandin dehydrogenase): biochemical pActivity 4.7
- HSD17B10 (hydroxysteroid 17-beta dehydrogenase 10): biochemical pActivity 4.75
- KDM4E (lysine demethylase 4E): biochemical pActivity 4.55
- KMT2A (lysine methyltransferase 2A): biochemical pActivity 4.72
- MAPT (microtubule associated protein tau): biochemical pActivity 4.7
- MEN1 (menin 1): biochemical pActivity 4.72
- MTOR (mechanistic target of rapamycin kinase): cellular pActivity 4.63
- NPSR1 (neuropeptide S receptor 1): biochemical pActivity 5.0
- PMP22 (peripheral myelin protein 22): biochemical pActivity 4.57
- THPO (thrombopoietin): biochemical pActivity 5.1
- TSHR (thyroid stimulating hormone receptor): biochemical pActivity 5.1
- TSPO (translocator protein): biochemical pActivity 8.44; cellular pActivity 8.0
